procrystal cell
Drosophila melanogaster, FlyBase phenotype annotations (phenotypic class, or the anatomical structure affected)

An immature crystal cell. These cells measure 8 to 9 micrometers in diameter and can be distinguished from prohemocytes by the lack of cytoplasmic processes and fewer ribosomes, rough endoplasmic reticulum, mitochondria and Golgi bodies (Shrestha and Gateff, 1982). They express lozenge, an early crystal cell marker (Honti et al., 2014).

Identifier: FBbt:00001689
Parent terms: is a prohemocyte

Genes whose perturbation gives this phenotype (3):
- N (Notch): N<55e11> PMID:12569125
- PPO1 (Prophenoloxidase 1): PPO1<Bc> PMID:11161576
- Ser (Serrate): Ser<RX82> (somatic clone) PMID:12569125
